Organism: Candida albicans SC5314
Source: Gene Ontology annotations
Aspect: molecular function
Evidence codes: IBA biological aspect of ancestor; ISS sequence or structural similarity

Genes annotated directly (1):
- PCT1: enables, ISS PMID:12787355; IBA

GO term: choline-phosphate cytidylyltransferase activity
Catalysis of the reaction: CTP + choline phosphate = diphosphate + CDP-choline.
Identifier: GO:0004105
Synonyms: CTP:choline-phosphate cytidylyltransferase activity
Parent terms: is a cytidylyltransferase activity
